# prostate gland development (GO:0030850)

Organism: Rattus norvegicus
Source: miEAA, GO Annotations indirect mature

microRNAs (1):
- rno-miR-101a-3p
